# amelogenesis imperfecta type 1F

Organism: Xenopus tropicalis
Source: Alliance of Genome Resources disease annotations
Evidence codes: IEA electronic annotation

An amelogenesis imperfecta that has material basis in homozygous mutation in the ameloblastin gene (AMBN) on chromosome 4q13.

Associated genes (1):
- ambn (ameloblastin): implicated via orthology, IEA based on AMBN (Hsa), Ambn (Mmu)

Identifier: DOID:0110065
Synonyms: AI1F; AMBN-RELATED CONDITION; amelogenesis imperfecta, hypoplastic type 1F; amelogenesis imperfecta, hypoplastic type IF; amelogenesis imperfecta type IF
Parent terms: is a autosomal recessive disease; is a amelogenesis imperfecta
